Organism: Homo sapiens
Source: Rat Genome Database disease ontology annotations
Evidence codes: IAGP association of genotype and phenotype

Genes annotated directly (3):
- AFG3L2 (AFG3 like matrix AAA peptidase subunit 2): IAGP from ClinVar; IAGP from OMIM; IAGP from ClinVar PMID:25741868; 2 more
- CDK19 (cyclin dependent kinase 19): IAGP from ClinVar PMID:25741868
- VWDE (von Willebrand factor D and EGF domains): IAGP from ClinVar PMID:25741868

Disease: optic atrophy 12
An optic atrophy that is characterized by slowly progressive visual impairment with onset usually in the first decade and that has material basis in heterozygous mutation in the AFG3L2 gene on chromosome 18p11.
Identifier: DOID:0080840
Synonyms: OPA12
Parent terms: is a autosomal dominant disease; is a Hereditary Optic Atrophies
